ALBUTEROL SULFATE
Homo sapiens, DGIdb

Targets (12):
- ADCY9 (adenylate cyclase 9): PharmGKB
- ADRB2 (adrenoceptor beta 2): agonist; ChEMBL, DTC, GuideToPharmacology, TEND, TTD, TdgClinicalTrial
- CLOCK (clock circadian regulator): PharmGKB
- COL22A1 (collagen type XXII alpha 1 chain): PharmGKB
- COL2A1 (collagen type II alpha 1 chain): PharmGKB
- GLP1R (glucagon like peptide 1 receptor): DTC
- IGF2R (insulin like growth factor 2 receptor): PharmGKB
- NCOA3 (nuclear receptor coactivator 3): PharmGKB
- PAPPA2 (pappalysin 2): PharmGKB
- SLC24A4 (solute carrier family 24 member 4): PharmGKB
- THRB (thyroid hormone receptor beta): PharmGKB
- VEGFA (vascular endothelial growth factor A): PharmGKB
